Organism: Homo sapiens
Source: Enrichr library Rare Diseases AutoRIF Gene Lists
Set type: genes associated with a disease
Resource: https://amp.pharm.mssm.edu/geneshot/

Genes (104):
- ACE (angiotensin I converting enzyme)
- ACTA2 (actin alpha 2, smooth muscle)
- AICDA (activation induced cytidine deaminase)
- ANG (angiogenin)
- APOE (apolipoprotein E)
- APP (amyloid beta precursor protein)
- ATM (ATM serine/threonine kinase)
- BAD (BCL2 associated agonist of cell death)
- BCL2 (BCL2 apoptosis regulator)
- BCL6 (BCL6 transcription repressor)
- BCR (BCR activator of RhoGEF and GTPase)
- BTK (Bruton tyrosine kinase)
- C2 (complement C2)
- C3 (complement C3)
- CA2 (carbonic anhydrase 2)
- CASP3 (caspase 3)
- CAST (calpastatin)
- CBFB (core-binding factor subunit beta)
- CCND1 (cyclin D1)
- CD14 (CD14 molecule)
- CD19 (CD19 molecule)
- CD2 (CD2 molecule)
- CD22 (CD22 molecule)
- CD27 (CD27 molecule)
- CD33 (CD33 molecule)
- CD34 (CD34 molecule)
- CD38 (CD38 molecule)
- CD4 (CD4 molecule)
- CD40 (CD40 molecule)
- CD44 (CD44 molecule (IN blood group))
- CD5 (CD5 molecule)
- CD68 (CD68 molecule)
- CD7 (CD7 molecule)
- CD79A (CD79a molecule)
- CDKN2A (cyclin dependent kinase inhibitor 2A)
- CDR1 (cerebellar degeneration related 1)
- CDR2 (cerebellar degeneration related protein 2)
- COIL (coilin)
- CYBB (cytochrome b-245 beta chain)
- CYP2E1 (cytochrome P450 family 2 subfamily E member 1)
- DMD (dystrophin)
- DYNC1H1 (dynein cytoplasmic 1 heavy chain 1)
- FAS (Fas cell surface death receptor)
- FGFR3 (fibroblast growth factor receptor 3)
- FOS (Fos proto-oncogene, AP-1 transcription factor subunit)
- GAN (gigaxonin)
- GATA4 (GATA binding protein 4)
- GSTM1 (glutathione S-transferase mu 1)
- GSTT1 (glutathione S-transferase theta 1)
- HLA-A (major histocompatibility complex, class I, A)
- HLA-B (major histocompatibility complex, class I, B)
- HLA-DRB1 (major histocompatibility complex, class II, DR beta 1)
- HMOX1 (heme oxygenase 1)
- HP (haptoglobin)
- IGHM (immunoglobulin heavy constant mu)
- IGHV4-34 (immunoglobulin heavy variable 4-34)
- IL10 (interleukin 10)
- ITIH4 (inter-alpha-trypsin inhibitor heavy chain 4)
- KIT (KIT proto-oncogene, receptor tyrosine kinase)
- LPL (lipoprotein lipase)
- MAL (mal, T cell differentiation protein (MAL blood group))
- MALT1 (MALT1 paracaspase)
- MKI67 (marker of proliferation Ki-67)
- MPO (myeloperoxidase)
- MSC (musculin)
- MTOR (mechanistic target of rapamycin kinase)
- MUM1
- MYBPC3 (myosin binding protein C3)
- MYC (MYC proto-oncogene, bHLH transcription factor)
- MYD88 (MYD88 innate immune signal transduction adaptor)
- MYH10 (myosin heavy chain 10)
- MYH11 (myosin heavy chain 11)
- MYH2 (myosin heavy chain 2)
- MYH3 (myosin heavy chain 3)
- MYH6 (myosin heavy chain 6)
- MYH7 (myosin heavy chain 7)
- MYH9 (myosin heavy chain 9)
- NKX2-5 (NK2 homeobox 5)
- NODAL (nodal growth differentiation factor)
- NOTCH1 (notch receptor 1)
- PAX5 (paired box 5)
- PAX7 (paired box 7)
- PCNA (proliferating cell nuclear antigen)
- PGC (progastricsin)
- PPARGC1A (PPARG coactivator 1 alpha)
- PRKN (parkin RBR E3 ubiquitin protein ligase)
- RAG2 (recombination activating 2)
- REN (renin)
- RHO (rhodopsin)
- RUNX1 (RUNX family transcription factor 1)
- SCD (stearoyl-CoA desaturase)
- SCT (secretin)
- SOD1 (superoxide dismutase 1)
- STAT3 (signal transducer and activator of transcription 3)
- TG (thyroglobulin)
- TGFB1 (transforming growth factor beta 1)
- TNF (tumor necrosis factor)
- TNNI3 (troponin I3, cardiac type)
- TNNT2 (troponin T2, cardiac type)
- TP53 (tumor protein p53)
- TPM1 (tropomyosin 1)
- TPM3 (tropomyosin 3)
- TPO (thyroid peroxidase)
- ZAP70 (zeta chain of T cell receptor associated protein kinase 70)

Gene list: Gamma heavy chain disease
